# nuclear membrane

Organism: Dictyostelium discoideum
Source: Gene Ontology annotations
Aspect: cellular component
Evidence codes: IBA biological aspect of ancestor; IEA electronic annotation; ISS sequence or structural similarity

Either of the lipid bilayers that surround the nucleus and form the nuclear envelope; excludes the intermembrane space.

Genes annotated directly (4):
- DDB_G0277787 (hypothetical protein): colocalizes with, IBA
- DDB_G0279251 (RmlC-like cupin family protein): located in, ISS; IEA
- DDB_G0288111 (hypothetical protein): is active in, IBA
- DDB_G0292450 (hypothetical protein): is active in, IBA

Genes annotated directly: located in, IEA (11):
dhkK, DDB_G0274715, nup107, nup85, abpD, kif7, sun2, nup98, sun1, nup210, nup43

Further genes annotated to more specific terms (7):
- DDB_G0278115 (DUF829 family protein)
- DDB_G0287165 (AAA ATPase domain-containing protein)
- DDB_G0289429 (hypothetical protein)
- DDB_G0293138 (hypothetical protein)
- erg24 (Delta-sterol reductase)
- nutf2 (nuclear transport factor 2)
- tmem120 (TMEM120 family protein)

Identifier: GO:0031965
Parent terms: is a organelle membrane; part of nuclear envelope
Child terms with annotated genes: nuclear inner membrane (6); nuclear outer membrane (5)
